Organism: Mus musculus
Source: miEAA, miRTarBase mature

microRNAs (2):
mmu-miR-5101 mmu-miR-3076-3p

microRNA set: Brd8
